Drugs and their targets in the Therapeutic Target Database (DSigDB)
Organism: Homo sapiens

CHEMBL583979: inhibitor of SPHK1, SPHK2
N,N-dimethylsphingosine: inhibitor of SPHK1, SPHK2
CHEMBL568698: inhibitor of SPHK1, SPHK2
CHEMBL572687: inhibitor of SPHK1, SPHK2
ETHYL GALLATE: inhibitor of SQLE
CHEMBL457687: inhibitor of SQLE
butenafine: inhibitor of SQLE; drug s of SQLE
Chebulinic acid: inhibitor of SQLE
Mallotinic acid: inhibitor of SQLE
Mallotusinic acid: inhibitor of SQLE
carbamothioate: inhibitor of SQLE
Furosin: inhibitor of SQLE
CHEMBL506811: inhibitor of SQLE
Naftifine: inhibitor of SQLE; drug s of SQLE
Hexadecyl Gallate: inhibitor of SQLE
Trisnorsqualene cyclopropylamine: inhibitor of SQLE
terbinafine: inhibitor of SQLE; drug s of SQLE
Oxotremorine: agonist of CHRM2; inhibitor of SQLE
Theasinensin A: inhibitor of SQLE
Octyl gallate: inhibitor of SQLE
trisnorsqualene alcohol: inhibitor of SQLE
tolnaftate: inhibitor of SQLE; drug s of SQLE
TELLURIUM: inhibitor of SQLE
Eugeniin: inhibitor of SQLE
Geraniin: inhibitor of SQLE
Corilagin: inhibitor of SQLE
Casuarictin: inhibitor of SQLE
Dodecyl gallate: inhibitor of SQLE
Sanguiin H-6: inhibitor of SQLE
CHEMBL414123: inhibitor of SRC
RU79072: inhibitor of SRC
RU82197: inhibitor of SRC
KX2-391: drug s of SRC
CHEMBL262212: inhibitor of SRC
CHEMBL413629: inhibitor of SRC
Phenylmalonic acid: inhibitor of SRC
RU78300: inhibitor of SRC
CHEMBL378903: inhibitor of SRC
PAS219: inhibitor of SRC
CHEMBL411750: inhibitor of SRC
